developmental and epileptic encephalopathy 23
Xenopus laevis, Alliance of Genome Resources disease annotations

A developmental and epileptic encephalopathy characterized by onset in the first months of life of intractable seizures, severely impaired psychomotor development with poor or absent speech, cortical blindness, and dysmorphic facial features that has material basis in homozygous or compound heterozygous mutation in the DOCK7 gene on chromosome 1p31.

Identifier: DOID:0080415
Synonyms: DEE23; early infantile epileptic encephalopathy 23; early-onset epileptic encephalopathy-cortical blindness-intellectual disability-facial dysmorphism syndrome; EIEE23; epilepsy-cortical blindness-intellectual disability-facial dysmorphism syndrome
Parent terms: is a early infantile epileptic encephalopathy; is a autosomal recessive disease; is a developmental and epileptic encephalopathy
Evidence codes: IEA electronic annotation

Associated genes (2):
- dock7.L (dedicator of cytokinesis 7 L homeolog): implicated via orthology, IEA based on DOCK7 (Hsa)
- dock7.S (dedicator of cytokinesis 7 S homeolog): implicated via orthology, IEA based on DOCK7 (Hsa)
